Organism: Saccharomyces cerevisiae
Source: YeastEnrichr library GO Biological Process 2018
Set type: genes annotated to a Gene Ontology biological process

Genes (23):
COS10 TRE2 EAR1 SNF8 COS2 COS7 COS9 RSP5 COS5 GGA2 COS8 COS4 GGA1 TRE1 COS1 VPS28 COS6 COS12 VPS36 BRO1 COS3 VPS25 SSH4

Gene set: protein transport to vacuole involved in ubiquitin-dependent protein catabolic process via the multivesicular body sorting pathway (GO:0043328)
